# heparan-alpha-glucosaminide N-acetyltransferase activity

Organism: Rattus norvegicus
Source: Gene Ontology annotations
Aspect: molecular function
Evidence codes: IEA electronic annotation; ISO sequence orthology

Catalysis of the reaction: alpha-D-glucosaminyl-[heparan sulfate](n) + acetyl-CoA = N-acetyl-alpha-D-glucosaminyl-[heparan sulfate](n) + CoA + H+.

Genes annotated directly (1):
- Hgsnat (heparan-alpha-glucosaminide N-acetyltransferase): enables, IEA; ISO

Identifier: GO:0015019
Parent terms: is a N-acetyltransferase activity
